Organism: Bos taurus
Source: Gene Ontology annotations
Aspect: biological process
Evidence codes: IEA electronic annotation

Genes annotated directly (2):
- MFHAS1 (multifunctional ROCO family signaling regulator 1): involved in, IEA
- TLR6 (toll like receptor 6): involved in, IEA

GO term: negative regulation of toll-like receptor 2 signaling pathway
Any process that stops, prevents, or reduces the frequency, rate, or extent of toll-like receptor 2 signaling pathway.
Identifier: GO:0034136
Synonyms: negative regulation of TLR2 signaling pathway; negative regulation of toll-like receptor 2 signalling pathway
Parent terms: is a negative regulation of immune system process; is a negative regulation of signal transduction; is a regulation of toll-like receptor 2 signaling pathway
Regulates: negatively regulates toll-like receptor 2 signaling pathway
